Organism: Drosophila melanogaster
Source: FlyEnrichr library GO Biological Process GeneRIF Predicted zscore
Set type: genes predicted for the term from their co-expression with genes already linked to it

Genes (104):
- Acsl (Acyl-CoA synthetase long-chain)
- Adh (Alcohol dehydrogenase)
- Aldh (Aldehyde dehydrogenase)
- alphaSnap (alpha Soluble NSF attachment protein)
- anchor (anchor)
- Aplip1 (APPL-interacting protein 1)
- Arr2 (Arrestin 2)
- bdl (borderless)
- Cds (CDP-diacylglycerol synthase)
- CG17919 (uncharacterized protein)
- comt (comatose)
- Cow (Carrier of Wingless)
- cry (cryptochrome)
- CrzR (Corazonin receptor)
- Culd (CUB and LDLa domain)
- speck (speck)
- daw (dawdle)
- Desat1 (Desaturase 1)
- Diap2 (Death-associated inhibitor of apoptosis 2)
- DNaseII (Deoxyribonuclease II)
- dsb (debris buster)
- e (ebony)
- eas (easily shocked)
- Efr (ER GDP-fucose transporter)
- Eno (Enolase)
- Esyt2 (Extended synaptotagmin-like protein 2)
- fbl (fumble)
- Fbxl4 (F box and leucine-rich-repeat gene 4)
- Galphaq (G protein alpha subunit q)
- Gba1b (Glucocerebrosidase 1b)
- Gbp1 (Growth-blocking peptide 1)
- Gk1 (Glycerol kinase 1)
- glob1 (globin 1)
- Gpdh1 (Glycerol-3-phosphate dehydrogenase 1)
- gzl (godzilla E3 ubiquitin protein ligase)
- HDAC6 (Histone deacetylase 6)
- hook (hook)
- Idgf2 (Imaginal disc growth factor 2)
- Idgf4 (Imaginal disc growth factor 4)
- Idh (Isocitrate dehydrogenase)
- inaD (inactivation no afterpotential D)
- Indy (I'm not dead yet)
- IP3K1 (Inositol 1,4,5-triphosphate kinase 1)
- Iris (iris)
- Irk2 (Inwardly rectifying potassium channel 2)
- IscU (Iron-sulfur cluster assembly enzyme)
- Kap3 (Kinesin associated protein 3)
- Klp64D (Kinesin-like protein at 64D)
- Lip4 (Lipase 4)
- List (Lithium-inducible SLC6 transporter)
- loqs (loquacious)
- Loxl2 (Lysyl oxidase-like 2)
- Lpin (Lipin)
- LpR1 (Lipophorin receptor 1)
- ltl (larval translucida)
- Mctp (Multiple C2 domain and transmembrane region protein)
- Men (Malic enzyme)
- mino (minotaur)
- modSP (modular serine protease)
- Mtpbeta (Mitochondrial trifunctional protein beta subunit)
- mxt (mextli)
- nec (necrotic)
- Nep4 (Neprilysin 4)
- ninaB (neither inactivation nor afterpotential B)
- ninaC (neither inactivation nor afterpotential C)
- ninaE (neither inactivation nor afterpotential E)
- norpA (no receptor potential A)
- nSyb (neuronal Synaptobrevin)
- Pcyt2 (Phosphocholine cytidylyltransferase 2)
- Pdfr (Pigment-dispersing factor receptor)
- per (period)
- Pfas (Phosphoribosylformylglycinamidine synthase)
- PGRP-LC (Peptidoglycan recognition protein LC)
- PGRP-SD (Peptidoglycan recognition protein SD)
- Pink1 (PTEN-induced putative kinase 1)
- Pmi (Pmi)
- Pph13 (PvuII-PstI homology 13)
- pug (pugilist)
- Rab4 (Rab4)
- Rab9 (Rab9)
- repo (reversed polarity)
- retinin (retinin)
- Rh5 (Rhodopsin 5)
- Scsalpha1 (Succinyl-coenzyme A synthetase alpha subunit 1)
- scu (scully)
- Shal (Shaker cognate l)
- Shmt (Serine hydroxymethyl transferase)
- Sirt4 (Sirtuin 4)
- Sod1 (Superoxide dismutase 1)
- Sod2 (Superoxide dismutase 2 (Mn))
- SPE (Spatzle-Processing Enzyme)
- Spn42Dd (Serpin 42Dd)
- stck (steamer duck)
- stmA (stambha A)
- Synd (Syndapin)
- t (tan)
- Tps1 (Trehalose-6-phosphate synthase 1)
- trp (transient receptor potential)
- tsl (torso-like)
- unc-104 (uncoordinated-104)
- v (vermilion)
- Vha100-1 (Vacuolar H[+] ATPase 100kD subunit 1)
- wat (waterproof)
- wkd (whacked)

Set: NAD biosynthetic process (GO:0009435)
